Organism: Arabidopsis thaliana
Source: Gene Ontology annotations
Aspect: biological process
Evidence codes: IEA electronic annotation

Genes annotated directly: involved in, IEA (33):
EXGT-A3, TCH4, XTH1, XTH10, XTH11, XTH12, XTH13, XTH14, XTH15, XTH16, XTH17, XTH18, XTH19, XTH2, XTH20, XTH21, XTH24, XTH25, XTH26, XTH28, XTH29, XTH3, XTH30, XTH31, XTH32,
XTH33, XTH4, XTH5, XTH6, XTH7, XTH8, XTH9, XTR6

Further genes annotated to more specific terms (189):
AT2G18840, AT5G65685, AT4G30260, AT3G47040, COBL6, AT3G59480, COBL1, AT2G32430, TBL15, ABI4, AT5G04885, AT5G39790, QQS, CESA5, CSLD5, AT4G10260, CSLB04, AT4G32190, AT3G55760, ACLA-1, APL2, AT3G58560, SEX4, CT-BMY, ATG18D,
SS3, ATCSLB05, RWA4, UGP2, APL4, XT2, AT1G66430, TBL27, CSLE1, AT2G27360, XXT4, CSLB03, GSL11, APG12B, AT2G41451, BGLU42, CALS5, TBL14, CSLD3, AT1G44120, GSL05, ATG2, AT3G57420, AT5G06700, GSL04,
RAB6A, cwINV4, PHS1, CSLG2, SHV2, FUT5, POM1, MUR3, UGP1, CESA9, AT4G26940, FT1, PGM, KIN10, APS2, GSL10, AT1G50390, GSL8, COB, CESA2, SS2, LDA, AT1G05170, SWEETIE, XXT3,
RWA2, RCP1, TBL3, CESA10, CSLD2, BAM6, FUT8, SS4, APL3, ADG1, AT1G27070, IRX3, ISA3, AT5G03420, ATG12A, ATG18B, CSLG3, APL1, IRX6, AT3G62710, GBSS1, CSLG1, AT2G31390, LSF2, ATG10,
AMY3, BAM2, CSLB01, SYP61, AT1G06020, GSL1, AT3G47010, PWD, CalS7, FBP, DBE1, FUT7, DPE1, CSLD6, CSLD1, ATG3, SEX1, AT1G06030, XYL1, FUT6, GSL03, EPC1, AT3G57200, RSW3, FUT3,
TIC, PHS2, AT1G77460, CYT1, CSLD4, CSLB06, AT5G51830, FUT2, IRX1, XXT5, AT3G47050, CALS1, MFP1, BAM1, COBL7, TBL1, TBL22, RWA3, AT2G27500, AT1G42430, COBL8, SBPASE, COBL2, FUT10, SBE2.2,
PGI1, GSL09, CESA1, DPE2, ATG18C, FUT4, AT2G41770, SUS3, CSLB02, GT18, SBE2.1, KOB1, AT5G20950, GSL12, INV-E, COBL5, AT3G15480, GH9A1, CESA6, SS1, FUT9, RSW10, CEV1, LSF1, AtATG18a,
EMB2729, G18E, ISA1, CESA4, RWA1, SUS2, HDG2, PNT1, XT1, BAM5, BMY3, RHD1, BAM4, CSI1

GO term: glucan metabolic process
The chemical reactions and pathways involving glucans, polysaccharides consisting only of glucose residues.
Identifier: GO:0044042
Synonyms: glucan metabolism
Parent terms: is a polysaccharide metabolic process
Child terms with annotated genes: glycogen metabolic process (23); starch metabolic process (65); glucan biosynthetic process (126); glucan catabolic process (41); xyloglucan metabolic process (63); beta-glucan metabolic process (77)
